PC(22:5(4Z,7Z,10Z,13Z,16Z)/22:6(4Z,7Z,10Z,13Z,16Z,19Z))
Homo sapiens, Harmonizome dataset HMDB Metabolites of Enzymes

Link: http://www.hmdb.ca/metabolites/HMDB08682
Set type: metabolite
Association: protein-metabolite associations by manual literature curation
Measurement: association by literature curation

Genes (77):
- PTDSS1 (phosphatidylserine synthase 1)
- PLA2G2C (phospholipase A2 group IIC)
- PLD4 (phospholipase D family member 4)
- ATP10B (ATPase phospholipid transporting 10B (putative))
- PLA2G12A (phospholipase A2 group XIIA)
- CLC (Charcot-Leyden crystal galectin)
- PCYT1A (phosphate cytidylyltransferase 1A, choline)
- LYPLA2 (lysophospholipase 2)
- ARFGAP1 (ARF GTPase activating protein 1)
- MOGAT2 (monoacylglycerol O-acyltransferase 2)
- LCAT (lecithin-cholesterol acyltransferase)
- PNPLA6 (patatin like domain 6, lysophospholipase)
- PLA2G2D (phospholipase A2 group IID)
- PLA2G4A (phospholipase A2 group IVA)
- ATP9A (ATPase phospholipid transporting 9A)
- PITPNM2 (phosphatidylinositol transfer protein membrane associated 2)
- LPCAT2 (lysophosphatidylcholine acyltransferase 2)
- PLD1 (phospholipase D1)
- ATP10A (ATPase phospholipid transporting 10A (putative))
- PLD3 (phospholipase D family member 3)
- PITPNM3 (PITPNM family member 3)
- ATP8B2 (ATPase phospholipid transporting 8B2)
- PLA2G2A (phospholipase A2 group IIA)
- ATP11B (ATPase phospholipid transporting 11B (putative))
- PITPNB (phosphatidylinositol transfer protein beta)
- PLSCR4 (phospholipid scramblase 4)
- ATP8A1 (ATPase phospholipid transporting 8A1)
- PLD6 (phospholipase D family member 6)
- ATP8B1 (ATPase phospholipid transporting 8B1)
- PCTP (phosphatidylcholine transfer protein)
- PLTP (phospholipid transfer protein)
- APOA5 (apolipoprotein A5)
- PLSCR2 (phospholipid scramblase 2)
- PLA2G4E (phospholipase A2 group IVE)
- LYPLA1 (lysophospholipase 1)
- PLA2G4B (phospholipase A2 group IVB)
- BDH1 (3-hydroxybutyrate dehydrogenase 1)
- ATP8B3 (ATPase phospholipid transporting 8B3)
- PLD2 (phospholipase D2)
- PLCD3 (phospholipase C delta 3)
- PLA2G1B (phospholipase A2 group IB)
- PITPNM1 (phosphatidylinositol transfer protein membrane associated 1)
- ATP11C (ATPase phospholipid transporting 11C (ATP11C blood group))
- ABCB4 (ATP binding cassette subfamily B member 4)
- SGMS2 (sphingomyelin synthase 2)
- PLSCR3 (phospholipid scramblase 3)
- PLA2G2F (phospholipase A2 group IIF)
- PLA2G2E (phospholipase A2 group IIE)
- PLA2G15 (phospholipase A2 group XV)
- PEBP1 (phosphatidylethanolamine binding protein 1)
- PLA2G12B (phospholipase A2 group XIIB)
- PLA2G4F (phospholipase A2 group IVF)
- ATP11A (ATPase phospholipid transporting 11A)
- ATP10D (ATPase phospholipid transporting 10D (putative))
- ATP8A2 (ATPase phospholipid transporting 8A2)
- CHKA (choline kinase alpha)
- SCGB1A1 (secretoglobin family 1A member 1)
- PLSCR1 (phospholipid scramblase 1)
- PLSCR5 (phospholipid scramblase family member 5)
- PLA2G3 (phospholipase A2 group III)
- LRAT (lecithin retinol acyltransferase)
- PLB1 (phospholipase B1)
- PCYT1B (phosphate cytidylyltransferase 1B, choline)
- PLA2G10 (phospholipase A2 group X)
- LPCAT1 (lysophosphatidylcholine acyltransferase 1)
- PLA2G4C (phospholipase A2 group IVC)
- PLA2G6 (phospholipase A2 group VI)
- PITPNA (phosphatidylinositol transfer protein alpha)
- ATP8B4 (ATPase phospholipid transporting 8B4 (putative))
- PEBP4 (phosphatidylethanolamine binding protein 4)
- PEMT (phosphatidylethanolamine N-methyltransferase)
- PLA2G4D (phospholipase A2 group IVD)
- CHPT1 (choline phosphotransferase 1)
- SGMS1 (sphingomyelin synthase 1)
- LPCAT3 (lysophosphatidylcholine acyltransferase 3)
- PLA2G5 (phospholipase A2 group V)
- CEPT1 (choline/ethanolamine phosphotransferase 1)
